GO term: positive regulation of blood vessel endothelial cell migration
Species: Mus musculus
Database: Gene Ontology annotations
Description: Any process that activates or increases the frequency, rate or extent of the migration of the endothelial cells of blood vessels.
Identifier: GO:0043536
Synonyms: up regulation of blood vessel endothelial cell migration; up-regulation of blood vessel endothelial cell migration; upregulation of blood vessel endothelial cell migration
Parent terms: is a positive regulation of endothelial cell migration; is a regulation of blood vessel endothelial cell migration
Regulates: positively regulates blood vessel endothelial cell migration
Child terms with annotated genes: positive regulation of cell migration involved in sprouting angiogenesis (23)
Aspect: biological process
Evidence codes: IBA biological aspect of ancestor; IDA direct assay; IEA electronic annotation; IMP mutant phenotype; ISO sequence orthology; ISS sequence or structural similarity

Genes annotated directly (14):
- Vegfa (vascular endothelial growth factor A): involved in, ISS; IEA; ISO
- Pdgfb (platelet derived growth factor subunit B): involved in, ISS; ISO
- Prl2c2 (prolactin family 2, subfamily c, member 2): acts upstream of or within, IDA (positively regulates blood vessel endothelial cell migration) PMID:7527157
- Pdpk1 (3-phosphoinositide dependent protein kinase 1): involved in, IEA
- Tgfb1 (transforming growth factor, beta 1): involved in, ISS; IEA; ISO
- Alox12 (arachidonate 12-lipoxygenase): involved in, ISO; IEA
- Akt1 (Akt serine/threonine kinase 1): involved in, IBA; IEA; ISO
- Amotl1 (angiomotin-like 1): acts upstream of or within, IMP (positively regulates blood vessel endothelial cell migration) PMID:19590046
- Akt3 (Akt serine/threonine kinase 3): involved in, IBA; IEA; ISO
- Gab1 (growth factor receptor bound protein 2-associated protein 1): involved in, IDA (occurs in aortic endothelial cell) PMID:17178724
- Nfe2l2 (nuclear factor, erythroid derived 2, like 2): involved in, ISO; IEA
- Akt2 (Akt serine/threonine kinase 2): involved in, IBA
- Fgf2 (fibroblast growth factor 2): involved in, ISS; IEA; ISO
- Vegfc (vascular endothelial growth factor C): involved in, ISO; IEA

Genes annotated directly: involved in, IEA; ISO (19):
Adam17 Angpt1 Angpt4 Atp5f1a Atp5f1b Cd40 Fgf18 Gata2 Hif1a Hmgb1 Hspb1 Kdr Map2k3 Nos3 Prkd1 Prkd2 Sirt1 Stat5a Tmsb4x

Genes annotated directly: involved in, ISO (11):
- Amot (angiomotin)
- Ets1 (Ets proto-oncogene 1, transcription factor)
- Fgfr1 (fibroblast growth factor receptor 1)
- Igf1 (insulin-like growth factor 1)
- Igf2 (insulin-like growth factor 2)
- P2rx4 (purinergic receptor P2X, ligand-gated ion channel 4)
- Plcg1 (phospholipase C, gamma 1)
- Plg (plasminogen)
- Prkca (protein kinase C, alpha)
- Sp1 (trans-acting transcription factor 1)
- Thbs1 (thrombospondin 1)

Further genes annotated to more specific terms (18):
Abl1, Anxa1, Cib1, Fgfbp1, Foxc2, Grem1, Hdac7, Hdac9, Hmox1, Jcad, Nrp1, Nus1, Pik3c2a, Plk2, Ptgs2, Rhoj, Srpx2, Tgfbr3
